Gene set: CALM1
Species: Homo sapiens
Database: Harmonizome dataset NURSA Protein-Protein Interactions
Description: calmodulin 1 (phosphorylase kinase, delta). This gene encodes a member of the EF-hand calcium-binding protein family. It is one of three genes which encode an identical calcium binding protein which is one of the four subunits of phosphorylase kinase. Two pseudogenes have been identified on chromosome 7 and X. Multiple transcript variants encoding different isoforms have been found for this gene.[provided by RefSeq, Oct 2009] (NCBI Entrez Gene Database, 801)
Link: http://www.ncbi.nlm.nih.gov/gene/801
Set type: interacting protein
Association: protein-protein associations by co-occurrence of proteins in complexes recovered using IP-MS
Measurement: protein complex by immuno-precipitation followed by mass spectrometry

Genes (4):
- SYNE1 (spectrin repeat containing nuclear envelope protein 1)
- PPP3CA (protein phosphatase 3 catalytic subunit alpha)
- PPP3R1 (protein phosphatase 3 regulatory subunit B, alpha)
- RCAN1 (regulator of calcineurin 1)
